L-threonine catabolic process
Gallus gallus, Gene Ontology annotations

The chemical reactions and pathways resulting in the breakdown of L-threonine.

Identifier: GO:0006567
Synonyms: threonine breakdown; threonine catabolism; threonine degradation
Parent terms: is a L-threonine metabolic process; is a amino acid catabolic process; is a proteinogenic amino acid catabolic process
Aspect: biological process
Evidence codes: IBA biological aspect of ancestor; IEA electronic annotation

Genes annotated directly (3):
- GCAT (glycine C-acetyltransferase): involved in, IEA
- LOC101747660 (uncharacterized LOC101747660): involved in, IBA
- SRRL (serine racemase): involved in, IBA
